Organism: Mus musculus
Source: TFLink, small- and large-scale evidence

Targets (114):
Aurkaip1, Znrf1, Spata24, Fnip2, Shfl, Ywhag, Nus1, Ubb, H2ac7, Eapp, Vangl2, H2ac22, Cisd3, Dapk3, H2bc4, Wnt8a, Hist1h2ap, Nup85, Cchcr1, Slc1a2, Pkm, Gtf2a1, Pou5f1, Cdk8, Sf3a1,
Tcf19, Hsp90aa1, Baz1b, H2ac4, Cltc, H2ac6, Ftl1, Fbxl16, Trmt13, Rpl41, Suz12, Oxa1l, H2ac23, Hspb9, H2ac11, Zfp609, Klhdc2, Fignl1, Grcc10, Chmp2a, Fbxo36, Brd2, Gtf3c6, Ccnb1ip1, Gnb2,
Otub1, Atxn2l, Pole4, Esrra, Chrac1, Zfp62, Ywhae, Cux2, H2ac8, Btbd1, Cpt1c, Lrrc3, H2az1, Zfp513, Ccdc157, Atf7ip, Dag1, Arrdc3, Midn, Atn1, Pxk, Zfp64, Lamp1, Epo, Zfp335,
Eif4a2, H2bc7, Phospho1, Mblac1, Thap1, Brwd1, Tmem131, Polg, Trip12, Kat6a, Mettl23, Ccnb1, Acp6, Qrich1, Smc3, H2ac13, Dynll1, Abcg2, Arid1b, Kctd5, Zfp706, Cln6, Gramd2a, Cpsf1, Fdx2,
Matr3, Ap1g1, Fam89b, Ube2j2, Arpc1b, Edc4, Kmt2a, H3c2, Enc1, Odc1, Ddb2, B3gnt7, Sass6, Ociad1

Transcription factor: Hnrnpk (heterogeneous nuclear ribonucleoprotein K)
